Organism: Homo sapiens
Source: Harmonizome dataset HMDB Metabolites of Enzymes
Set type: metabolite
Association: protein-metabolite associations by manual literature curation
Measurement: association by literature curation

Genes (34):
DGAT1 APOC3 LIPC PNPLA4 LIPF APOB APOA1 PLB1 MTTP CD36 PNLIPRP1 MOGAT1 CES1 APOA5 PNLIPRP2 LIPG MOGAT3 PNLIP CETP MGLL P4HB SLC27A1 PNPLA3 DGAT2 APOA4
CPT1B CPT2 LPL LIPA CEL CPT1A MOGAT2 LIPE APOE

Gene list: TG(22:1(13Z)/22:6(4Z,7Z,10Z,13Z,16Z,19Z)/18:3(6Z,9Z,12Z))
Link: http://www.hmdb.ca/metabolites/HMDB51887
